microRNA set: Carcinoid tumors intestinal
Species: Homo sapiens
Database: miEAA, MNDR precursor

microRNAs (7):
hsa-mir-10b hsa-mir-145 hsa-mir-146a hsa-mir-183 hsa-mir-19a hsa-mir-222 hsa-mir-488
